# Acanthamoeba infection

Organism: Homo sapiens
Source: Enrichr library Rare Diseases AutoRIF ARCHS4 Predictions
Set type: genes associated with a disease
Resource: https://amp.pharm.mssm.edu/geneshot/

Genes (200):
TNIP1, GBP2, MPEG1, TCIRG1, SIRPA, OGFR, PIK3AP1, TAP1, PIM3, C2, HLA-E, AQP9, TMEM127, FTL, IFI30, STXBP2, CD14, CEBPB, ICAM1, WAS, IL6R, EMILIN2, GRN, HCK, PLEKHO2,
TLR2, CCRL2, FCGRT, CHST15, SECTM1, FURIN, CTDSP1, MSC, PLAUR, ACSL1, EFHD2, CTSH, SRC, CD274, STK40, CSF2RB, UNC93B1, SLAMF7, SOCS3, PILRA, SH3BP1, ADGRE2, CREG1, SQOR, CTSZ,
MAP2K3, EHD1, TOM1, PSAP, TMBIM1, GPR84, CASP5, PIK3R5, ADA2, RELB, CYTH4, TPP1, RAB5C, SLC15A3, MOB3C, CD40, CYP27A1, MAN2B1, MMP19, RNF19B, NCF2, RAB20, CD4, GMIP, NPL,
TGFB1, HELZ2, ISY1-RAB43, IL10RA, TBXAS1, APOBR, AP5B1, PPP1R18, TNFRSF1A, CTSD, PARP10, SLC43A2, GAK, IRAK2, TRIM25, TNFRSF14, GK, LAPTM5, NCF1, HLA-A, FMNL1, RPS6KA1, ADORA2A, RAPGEF1, STX11,
MGAT1, SPHK1, TNFAIP2, TNFRSF1B, SIGLEC9, PFKFB3, PARP12, NADK, CD68, LYN, CYBA, LAMP1, HK3, LRP10, CXCL16, ELL, TRAF1, AOAH, IER3, CHMP4B, PRKCD, GRAMD1A, ADAM8, MX2, SBNO2,
SPI1, GRINA, IL13RA1, FGR, ANXA11, CTSS, THEMIS2, BCL3, RXRA, NFKB1, ARHGEF11, CD163, CTSB, LILRB1, FCER1G, ITGAX, TYMP, FLVCR2, ELF4, NOD2, SIGLEC1, RAB7B, HLA-B, LILRB4, IRF5,
LILRB2, GNAI2, TICAM1, ARSA, NINJ1, ABCD1, CTSA, IFNGR2, IL1RN, C1QC, PLEKHM2, ARHGAP27, PLEKHO1, RIN3, MAPKAPK2, LILRB3, MVP, ARAP1, VASP, NFKB2, CSF1R, CCR5, TLR8, GAA, LAP3,
KCNQ1, SLC2A6, SUSD6, EHBP1L1, TNFSF13, STAT6, AMPD3, RHOG, C5AR1, LGALS9, NCF1C, ZC3H12A, NFKBIE, TYROBP, DHX58, LITAF, CCR1, NUCB1, LILRA6, C1QA, MYO9B, PTAFR, ARRB2, C3AR1, OSCAR
